# response to 11-deoxycorticosterone

Organism: Sus scrofa
Source: Gene Ontology annotations
Aspect: biological process
Evidence codes: IBA biological aspect of ancestor

Any process that results in a change in state or activity of a cell or an organism (in terms of movement, secretion, enzyme production, gene expression, etc.) as a result of a 11-deoxycorticosterone stimulus.

Genes annotated directly (1):
- CSN1S1 (casein alpha s1): involved in, IBA

Identifier: GO:1903496
Parent terms: is a response to mineralocorticoid; is a response to alcohol; is a response to ketone
